formate oxidation
Pseudomonas aeruginosa PAO1, Gene Ontology annotations

The chemical reactions and pathways by which formate is converted to CO2.

Identifier: GO:0015944
Synonyms: formic acid oxidation
Parent terms: is a formate metabolic process
Aspect: biological process
Evidence codes: IBA biological aspect of ancestor; IEA electronic annotation

Genes annotated directly (3):
- fdnG (formate dehydrogenase-O major subunit): involved in, IBA; IEA
- fdnH (nitrate-inducible formate dehydrogenase subunit beta): involved in, IEA; IBA
- fdnI (nitrate-inducible formate dehydrogenase subunit gamma): involved in, IBA
